Organism: Homo sapiens
Source: Rat Genome Database disease ontology annotations
Evidence codes: IAGP association of genotype and phenotype

Genes annotated directly (1):
- MEN1 (menin 1): IAGP PMID:17135306

Disease: duodenal gastrinoma
Identifier: DOID:7959
Synonyms: duodenal gastrin-producing neuroendocrine tumor; duodenal G-cell gastrin producing tumor; gastrinoma of duodenum; malignant duodenal gastrinoma
Parent terms: is a duodenum cancer; is a small intestine neuroendocrine neoplasm; is a gastrinoma
